developmental and epileptic encephalopathy 40
Homo sapiens, Alliance of Genome Resources disease annotations

A developmental and epileptic encephalopathy that has material basis in homozygous or compound heterozygous mutation in the GUF1 gene on chromosome 4p12.

Identifier: DOID:0080427
Synonyms: DEE40; early infantile epileptic encephalopathy 40; EIEE40; GUF1-RELATED CONDITION
Parent terms: is a early infantile epileptic encephalopathy; is a autosomal recessive disease; is a developmental and epileptic encephalopathy
Evidence codes: IAGP association of genotype and phenotype

Associated genes (1):
- GUF1 (GTP binding elongation factor GUF1): implicated, IAGP
